Organism: Rattus norvegicus
Source: Rat Genome Database Pathway Ontology annotations
Evidence codes: IEP expression pattern

Genes annotated directly (1):
- Igf1: IEP PMID:15996002

Pathway: altered insulin-like growth factor signaling pathway
Identifier: PW:0000510
Parent terms: is a insulin-like growth factor signaling pathway; is a altered peptide and protein hormone signaling pathway
